Organism: Homo sapiens
Source: miEAA, NPInter mature

microRNAs (51):
- hsa-miR-1178-3p
- hsa-miR-1197
- hsa-miR-1248
- hsa-miR-1256
- hsa-miR-1289
- hsa-miR-1302
- hsa-miR-1323
- hsa-miR-16-2-3p
- hsa-miR-188-3p
- hsa-miR-193b-3p
- hsa-miR-195-3p
- hsa-miR-19a-3p
- hsa-miR-19b-1-5p
- hsa-miR-19b-2-5p
- hsa-miR-214-3p
- hsa-miR-223-3p
- hsa-miR-296-3p
- hsa-miR-30b-3p
- hsa-miR-3118
- hsa-miR-3122
- hsa-miR-3136-5p
- hsa-miR-3145-3p
- hsa-miR-3149
- hsa-miR-3157-5p
- hsa-miR-3190-5p
- hsa-miR-3194-5p
- hsa-miR-3198
- hsa-miR-324-3p
- hsa-miR-335-3p
- hsa-miR-338-3p
- hsa-miR-33a-3p
- hsa-miR-34a-3p
- hsa-miR-4274
- hsa-miR-4286
- hsa-miR-4287
- hsa-miR-4291
- hsa-miR-4298
- hsa-miR-4301
- hsa-miR-4307
- hsa-miR-4309
- hsa-miR-4316
- hsa-miR-4329
- hsa-miR-512-3p
- hsa-miR-548o-3p
- hsa-miR-548p
- hsa-miR-589-3p
- hsa-miR-646
- hsa-miR-660-5p
- hsa-miR-758-3p
- hsa-miR-922
- hsa-miR-92a-1-5p

microRNA set: FKBP9
